Organism: Homo sapiens
Source: miEAA, miRTarBase mature

microRNAs (3):
- hsa-miR-130b-3p
- hsa-miR-181c-5p
- hsa-miR-34a-5p

microRNA set: MST1
